EPHA5 (EPH receptor A5)
Homo sapiens, KEA3, PIPs library

Content: binding partners predicted by PIPs

Interacting proteins (26):
CD3D, CSF1R, EFNA1, EFNA2, EFNA3, EFNA4, EFNA5, EFNB1, EFNB2, EFNB3, EPHA1, EPHA2, EPHA4, EPHA7, EPHA8, EPHB1, EPHB2, EPHB3, EPHB4, F5, F8, ITIH3, MATK, NCK2, RIN1,
SERPINA7
